Disease: gonadal dysgenesis, dysmorphic facies, retinal dystrophy, and myopathy
Species: Homo sapiens
Database: GenCC gene-disease validity submissions
Identifier: MONDO:0032738

Genes (1):
- PPP2R3C (protein phosphatase 2 regulatory subunit B''gamma): limited (autosomal recessive, Ambry Genetics); strong (autosomal recessive, Labcorp Genetics (formerly Invitae)) PMID:29477862 PMID:30893644; strong (autosomal recessive, PanelApp Australia) PMID:30893644 PMID:34714774
